Gene list: GOBP_NUCLEUS_ORGANIZATION
Species: Mus musculus
Database: MSigDB 2026.2.Mm, GO biological process
Description: nucleus organization
Exact source: GO:0006997

Members (190):
Nfe2l1, Icmt, Pml, Fshr, Wbp2nl, Serbp1, Gm5935, Gm28919, Gm29554, Nolc1, 1700013H16Rik, Aff2, Akap8l, H1f7, Pes1, Ccer1, Pygo1, Pafah1b1, Chmp5, Prm2, Baz2a, Ccdc146, Gm1993, Gm14525, Gopc,
Celf3, Nemp1, Cdkn2a, Ndel1, Nup54, Ccdc188, Spast, Brox, Sun1, Agfg1, Wee1, Gm773, Sirt2, Chmp4b, Zfp354a, Daxx, Gm5168, Tor1b, Chmp2a, Hmgb2, Prm1, Gm5169, Tssk6, Polr1b, Gm4297,
Nup35, Chmp1a, Nup93, Sf1, Gm6121, Kdm3a, Srpk2, Gm20890, Dctn1, Ift88, Nup107, Ahctf1, Phf2, Gm29276, Tmf1, Dmpk, Ndc1, Habp4, Gm21117, Atr, Cfap61, Lemd3, Gm21858, Tardbp, Chmp7,
Epc1, 3830403N18Rik, Banf1, Fnta, Gm20820, Tnp2, Gper1, Slx, Tnp1, Cdk1, Reep3, Gm5934, Bin1, Nup155, Sycp1, Nup98, Reep4, Tmem43, Sycp3, Chmp1b, Vps4b, Gm21996, Cdan1, Ubtf, Selenof,
Emg1, Ets1, Parp11, Seh1l, Nup153, Dmrtc2, Ddx11, Wdr73, H2bc1, Plk1, Armc2, Irag2, Des, Usp50, Chek1, Pom121, Chmp6, Mfsd14a, Map7, Gm28961, Chmp4c, Rnf8, Lmnb1, Cdc25a, Tor1a,
Bend3, Rps19, Lmnb2, Golm1, Phf8, Dyrk3, Uspl1, Kat5, Gm10488, Gm21294, Gm29866, Lemd2, Tsga8, Tmem170, Lmna, Sun2, Wrap53, Psme4, Cfap43, Gm21095, Brdt, Zmpste24, Wee2, Zpr1, Vps4a,
Nup205, H2al2a, Sumo1, Piwil1, Rrp8, Smarca5, Rrn3, Syne2, Suv39h1, Usp36, Actr6, Tpr, Gm20824, Syne1, Chmp2b, Chd5, Agfg2, Gm28102, Tmem201, Plec, Chmp3, Gm2030, Ankle2, Fxr1, Pygo2,
Gm28510, Tor1aip1, Tbpl1, Ctdnep1, Emd, Rtn4, Nectin2, Gm2012, Cfap44, Vrk1, Padi4, Sirt1, Xlr, Gm20911, Nup133
